Gene set: H3K27ac A549 hg19 (part 1 of 2)
Species: Homo sapiens
Database: Enrichr library ENCODE Histone Modifications 2015
Set type: genes marked by a histone modification in a cell type, from ChIP-seq
Resource: http://genome.ucsc.edu/ENCODE/downloads.html

Genes (2991):
LINC03042, BCAS3, ERICH6, LOC100132273, EIF3F, SAP18, ZNF286B, DOK1, GDPD3, SPEF1, OAF, LOC100292680, UST, CITED2, UVRAG, COCH, TMEM54, SYT17, SUPT3H, C1R, OXSR1, CAPZA1, INKA2, MIR933, RCN3,
ARHGAP42, MIR2110, CERS5, BBS9, ZNF622, MDK, HERC3, NFE2, PTRHD1, B3GNT4, COXFA4, ELOVL7, PRRX2, USP3, RABL2A, TMEM67, HOXB13, POLA2, TSPYL4, SNORD58C, PHLDA2, IL17RA, SRD5A1, COPZ1, NEURL3,
NGLY1, IFT22, PACS2, SYNE2, TTC23L, DAD1, LOC100132352, WBP11, CDHR4, DNAJC24, SUPV3L1, FAM86C1P, LOC144486, DDX51, FOXRED2, UAP1, LOC339290, TSC22D1, GTPBP4, YRDC, WDSUB1, CDK5R2, FIG4, UQCR10, MYL6B,
LENG9, ERP44, ASF1B, TTLL5, ARMC3, ACOX1, LOC100134713, NOS1AP, IGHMBP2, LOC96610, LOC100271702, SNORD50A, CCL20, RPAP1, TMEM26, TGIF1, GRWD1, MIR4435-1, KCTD10, CCNT2, ASAH2B, WDR90, USP13, MRPS31, TGFA,
CD24, C3, PIGA, ZBTB3, ZNF778, BORCS8, SRCAP, STOX2, NEK11, RPP40, MTCH1, LOC202181, C2CD2L, MED28, RNU11, SYF2, ZNF707, ZNF484, SRSF11, REV3L, ERP29, DNAJC18, HNRNPA1L2, DEMA1, NPY1R,
STIL, RNASET2, CYB5R2, SLC38A10, ARHGEF16, MRFAP1L1, ITPR3, SCAF11, CLCN7, TSG101, DUSP14, TMEM86A, MLF1, CRACDL, LOC100506314, MEGF8, SLC20A2, MAGI2-AS3, THAP10, BLOC1S3, ZNF614, CYBC1, PGM2, ASPSCR1, RHOBTB1,
LINC01588, FLJ30679, TCF25, SLC7A6OS, PLD5, TMEM39B, SMDT1, DDX6, PRMT7, SPICE1, SEC22A, HPDL, STARD13, DUSP5, RAVER2, DHX30, CFAP90, NSMCE2, LOC100506409, DTYMK, OGFOD3, CDH10, TUT1, A1BG, ZBED5,
CES2, ST7L, KLHDC9, DNPEP, PLA2G15, PSMC3, METTL25, PDE7A, OSR1, UGGT1, HECTD1, PPDPF, CARMIL3, ARID3A, RALGPS1, TIGD3, USP34, TERT, MRPL9, TMTC3, RTL10, IST1, SLC10A4, CYP4F12, IGSF3,
JPH2, LGALSL, LOC730755, CDH19, WDR5, RIGI, SLC5A6, NDUFA13, PSG10P, FGGY, MALT1, SLC7A5P1, IL4R, CIAO1, ZCCHC14, KIAA1549, PLAGL2, EHD4, ATG4C, ACY3, GGH, PPP2R5E, ASCC2, CDK5RAP3, PES1,
TLR3, ARHGEF11, MAST2, ISG20, TRAPPC6B, MRPS27, CEP76, EBF1, KMT2C, NELFA, ELOF1, TOMM20L, MIR3621, DOCK7, PLGRKT, THADA, ZNF420, SLC19A3, UBE2L6, OPTN, SERHL2, OPLAH, ESRRA, XK, NPC2,
NATD1, GPER1, ENOX1, AAK1, RRP36, MTHFR, ZFTRAF1, EHMT1, SLC35E2B, PPP1CC, WDR20, SLC26A6, PRPS1, STK11IP, RADX, ASB7, RARG, HDHD2, TEX22, ARHGDIG, DHX35, H2BC21, TSPAN6, MIR3165, STAC,
CC2D2A, SNORA26, ZNF584, CCDC82, OTUD1, ARL2, PRR5, POLRMT, TMEM183BP, ABL1, ATP6V1C1, MIR4783, RAB13, UCHL3, THAP6, NPHP3-ACAD11, MVD, PKMYT1, RASSF6, ZNF613, TPRG1L, GJB2, ZNF134, SLC13A5, PLEKHF1,
C6orf52, TMEM243, SIRT4, KCNJ11, PELI1, SLX4, TTC28-AS1, MACF1, ANKS3, PIGK, STAG3L4, MED8, NR1H2, CDH23, SLC66A3, ELAVL2, DLX2, ZNF358, TIGD4, UQCRC2, ASH2L, FAM186A, GTF3C1, LPP-AS2, ZNF408,
COX10, UBE2R2, COL6A2, PDCD11, NUP133, GINM1, NME6, AFDN, C16orf46, TBC1D8B, PADI2, ABCC5, ALAD, MOSMO, ENPP1, SPTLC1, MED26, CRIP3, WDPCP, SEMA4F, NOP2, RGS9, MIR9-3, RBFA, POLH,
CYP4V2, FAM3A, UTP23, ARSA, NUMBL, EPCAM, RIMKLA, PTPRD, LOC100505715, NTHL1, LOC100506874, TYK2, LOC728190, M6PR, ARHGAP26, FAAH2, SMIM10L2A, LOC728730, F3, SLC29A2, RNF126, TMEM234, FAM120B, FBXO45, E2F7,
LOC100506368, LOC641467, STIP1, STARD4, JAK2, ANKRD13D, FAM229B, BMI1, GGCT, LIN7B, CHFR, TMX2-CTNND1, ZNF225, DHODH, UBE2D4, ARK2N, SPNS1, NUP107, MBD4, TMEM185B, FGF14-IT1, ZNF830, RAB1B, GMDS, PEX13,
C12orf56, RASSF3, HACL1, SLC52A3, MYH10, PLEKHA2, TADA2A, CBR4, PIGM, MCM8, NAT9, KIF5A, KCTD13, HERC1, DDX42, MED14, LOC646851, GPR155, IMPA1, BORCS8-MEF2B, POLD1, MPHOSPH6, HCG25, LGI3, B9D2,
LOC648987, BCKDHB, ERCC2, PNPT1, LOC441242, ATG12, AP1M1, ZSCAN21, SPMIP4, PACC1, ZNF189, FUBP3, MRPL11, GABRA5, ACP2, TGFBRAP1, CEP83, TMEM44, KPNA5, TMEM161B, ZBTB8B, SYVN1, TIMM17A, NOL8, SLC10A7,
ZNF514, OASL, AREL1, LYRM7, ZBED8L, ITCH, FOXQ1, NMRK1, PMM2, DDX23, TTLL12, HELQ, SLCO4A1, TIMELESS, CFAP221, VTI1A, ZNF271P, LDAH, RNF32, SYCP2L, CENPK, EEPD1, LOC401980, HDAC3, PAF1,
SMIM7, PGM5P2, ENHO, FLJ33065, TAF2, RTN2, PTCD2, SPATA33, RIC1, SNRNP48, FAM110A, DMAC2L, ZRSR2, TUBGCP6, SLC25A28, ZNRF3, LOC100287482, POLR1A, TSNARE1, MRPL10, ZNF226, ZNF304, ZNF426, LOC170425, ZMPSTE24,
FAM81A, DYNC2I1, PAK4, ZBTB6, MRTO4, NUDT11, GAS1, ZNF710, ZNF764, SHISA5, ZNF57, NEK1, SLC12A5, LOC148413, ZNF221, MRPS14, ICOSLG, INVS, FHIT, COPS2, PDE4DIP, NSMCE1, SAP30, OTUB2, SARS2,
METTL26, STAT6, LRP12, STK36, BCAS2, JPH4, MTARC2, TNFAIP3, ATG9A, CNOT4, SREK1IP1, ZNF585B, CEP43, SOBP, IL17D, VPS4B, PLEKHH1, SLC60A2, HIRA, YIF1B, SETD3, CAT, NT5C1A, ACAD10, UBFD1,
ATP6AP2, NEURL1B, KCTD5, LOC100130557, MIR4787, CEP41, EIF1B, RCAN1, AFTPH, LRRK1, SNX21, TRAPPC2B, TMEM128, CAPZB, RNF139, TMEM143, USP21, PPL, ZNF783, ZNF81, ZNF740, MTOR, CRELD2, MRPS7, GTF3C5,
ARMCX4, MAGT1, RDH13, BTBD6, LOC100506994, P2RY1, SYDE1, DAPK2, SNRPD3, ARSK, TFB2M, MRPL47, CANX, TMEM37, LOC100302401, SDHAP3, TMEM169, SLC35B1, CCDC121, BRPF1, QTRT2, LPCAT3, MRM3, LCA5, SLC22A15,
MST1R, ZDHHC6, PRTFDC1, CCDC88C, DNAAF11, RPUSD4, CHERP, GARIN5A, LOC100505681, MTRFR, PRKAG1, VTRNA1-3, COL11A1, CSRP2, SCYL2, INPP5F, PLEKHA4, MED6, LENG1, TIGAR, WWTR1-AS1, ENDOV, SASS6, SAMD14, ZFAND2B,
SETDB2, SURF1, EFCAB6, HDAC4, THAP8, PDX1, ZNF322, NEBL, ZNF821, TUT4, HEYL, LRIG1, MRE11, CASP8AP2, DENND2C, ING4, GPATCH4, AMDHD2, AUNIP, COL4A5, DNAJB5, KIAA0513, SF3B2, TMEM68, EPHX4,
LYSMD4, ZNF696, RANBP2, CMSS1, PEX11B, EIF2B2, ATP6V0D1, NDOR1, GAN, CEP70, BUD13, RASSF5, ZNF184, NFYA, MAD2L1BP, CNST, FKTN, PTGER2, MTHFSD, DEF8, IRAK4, TMED8, LOC400657, UBR1, ZNF443,
APOBEC3B, MAN2B2, B3GNT9, MRPL50, TRIB2, SLC17A1, TLCD4-RWDD3, GOLT1B, SMARCC2, RAB3IL1, SNORD77, MAPK8IP3, SAMHD1, FLYWCH2, INHBB, MPHOSPH10, NCKIPSD, BCORP1, ABCC6P1, FAM124A, HELB, ITM2C, ANKRD63, CABCOCO1, RAP1GDS1,
ABTB2, MTHFS, DCAF11, ANAPC1, WFS1, SLC46A3, HS3ST1, MFAP3, MALSU1, SOWAHA, MTO1, PLEKHM3, POLR1H, WASF1, RECQL4, ABHD11, TRAF3, DNAJC30, RECQL, RARS2, PEMT, RNF217-AS1, AMER1, CASP8, KLHL13,
AGBL5, SHPRH, THEM6, SEMA4B, DRC2, BBS2, ZBTB45, GABPB1-IT1, MAU2, MTFR1, ZSWIM7, RHNO1, MANF, PIGV, CPN1, PRKAR2B, STRA13, ZNF524, SNX18, BRPF3, THYN1, IP6K1, JOSD2, RCOR1, DCLRE1C,
RUSF1, NUFIP1, GPATCH2, PPP1R21, PARK7, CCDC169-SOHLH2, MAP4K3, SPTSSB, RETSAT, ASB8, PDE3A, ZNF837, HINFP, UAP1L1, PDCL3, ZFP3, KCNC4, PDCD2L, LOC100499227, SBK1, DCAKD, TMCO4, MSX2, GTPBP10, SLC40A1,
ITSN1, RBMXL1, FN3K, RWDD4, RHEBL1, LOC400891, NIPSNAP3B, CFH, ZNF7, ANO1, MITF, THAP7, CTDP1, FOXP4, MPP2, CYB5D1, ART5, RBIS, CEP78, ZNF133, SRBD1, IFT56, LOC439994, LOC645513, SMC5,
SLC18B1, CIAO2B, GLRX, NAA15, ADAT2, COMMD3-BMI1, RRP7A, IRX3, SRCIN1, LINC00235, MRPS21, DDC, DISP1, DNAJC19, STARD9, NPHP3, MIA3, TEX9, CCDC43, LOC100190938, RBM18, PABIR3, ENTR1, MGMT, MPP1,
GTF2H2C_2, PIP4P2, TMEM127, ZNF623, REV1, KRTCAP2, ZNF687, RRAGC, EIF5A2, IL12A, FAM156A, NOG, DNAH6, USP5, DDX47, LOC285629, FGF19, NMU, TRIM44, WDTC1, RNU4ATAC, PCDHB11, SNX19, DDX50, JPX,
ERG28, CAPS2, SMARCD3, MIR2682, EFNA2, ZNF300, ANKRD44, BPNT1, IMP4, FAM86EP, TRIM37, GBX1, HNMT, ANKRD27, PLOD1, PCDHB6, RPL39L, KCNT1, DELE1, CDC26, FAM3C, SPMIP8, B3GALNT2, ACOT8, FBLIM1,
STAT2, BMAL1, ZNF37BP, SLC9A6, PXT1, LOC100289495, POLR2K, NSA2, KMT5A, GNAI2, KRT222, R3HDM4, DFFB, GDF7, HSPA6, PIK3R2, CPOX, CCDC24, RTN4R, CETN3, DUSP18, ZBTB20, SSBP1, RAB11FIP2, USP32,
ARMC7, TRMT61B, NDUFV3, KYAT3, ECE1, HACD4, SLC26A11, LOC257396, LOC100287015, MRPL15, CYTH1, EXTL3, MBTPS1, HBP1, CMPK2, HEMK1, LOC729013, MEAF6, CFAP97, NCLN, ROM1, SAFB, PPP3CA, PTK2, ANXA6,
SOS2, TMEM50A, THAP5, MED21, CHCHD1, FBXO16, METTL24, RTN4RL2, LOC440288, VPS50, AFG3L2, ZNF575, C1orf220, USP45, SPAG5, SLC25A44, CEP44, SMIM26, TAF10, MIR4531, CCDC15, SYT13, MOSPD2, PLAC8, LRRC8B,
MIF4GD, SLC22A4, PRDM10-DT, LOC100505666, DNAH7, CDK19, TROAP, SLC35A4, FBXO32, PRPF4, PVR, SLC37A2, PIP4P1, CD14, DEPDC5, SON, DDX59, ZBTB26, C17orf58, SH3BP1, RNF170, IFIT2, LOC100507564, RWDD2A, KCNS3,
TNFSF12-TNFSF13, PCDHGC3, ITGA2, CIT, DTWD1, TTC8, WDR3, RAD9A, CLPSL2, ABCD2, PIGP, POLR2J2, LOC283481, HEXA, CREBBP, AK1, LOC728743, SPTY2D1, EME1, SANBR, VEGFC, GLTP, ARHGAP11A, LOC100131347, BTN2A3P,
PGM2L1, RHOQ, SUV39H2, PDK1, DXO, IDH3G, JMJD1C, CALCOCO1, NOL7, MSANTD4, POGLUT1, COPB1, H2BC7, PTPN1, FAM50B, TAF5L, ZNF703, PRKAA1, SPPL2B, LYST, NDUFA5, HDGFL2, AKTIP, PLIN2, MRPL24,
IGFBPL1, MUTYH, ZNF543, ZNF684, SLC2A13, ZC2HC1A, GPRC5B, DTX3, NUP214, ZBTB49, WASHC2C, POLR2J, ADPRM, EXOSC1, HMBOX1, LINC01530, ALDH3A2, WBP2, HPSE, ETV6, ZMIZ2, ZC3H12C, CNP, GMPPB, FZD9,
HSPA12A, LDAF1, MYPOP, LTN1, MAP3K5, NECTIN3, TMEM156, RNF25, TPPP3, SAMD12, FKRP, GFI1, ARAP1, DISP3, SEPTIN12, SUPT5H, ZNF777, KRAS, FBXL20, IFT27, IQGAP2, PITPNB, C9orf78, FMO4, DUS2,
INSYN2A, SEC61G, TMTC2, ARHGAP18, SH3BGRL2, AUP1, ISOC2, UBE2A, SLC44A3, PPIL3, EGR4, RUSC1-AS1, ZNF416, BOD1L1, LOC100132707, ARHGEF37, NDUFA2, TP53BP1, MMAA, ARMH4, ZNF460, FBXL8, PI4KA, MAGOH, DESI1,
SNRNP200, GTF2F1, ANXA9, HIP1R, CCDC138, ARL15, PPP2R5C, ARMC2, LOC100131067, SIRAL1, SUSD2, MROCKI, COMMD6, KCNH4, TRIP4, SCN9A, LOC339803, ESR2, GNB1L, TTC29, VASH1, SERAC1, ADARB1, PIAS4, SPIN2B,
TIGD6, TMEM192, UQCR11, MIR628, PLXNB3, RFC2, COPS4, NHSL2, TRIM35, GIN1, AMACR, MRPL43, ERLEC1, CIB2, PYCR1, NAP1L3, ZSCAN2, RB1, ATOSA, SLC52A2, JRK, GTF2H3, ANO10, FAHD2A, PDSS2,
NEMP1, IFI27L2, CDIN1, EXD3, ENTPD3-AS1, FLT3LG, CCDC28B, SPG21, RTTN, LYRM1, ACBD7, ZNF559-ZNF177, TSEN34, RELL2, ANKRD31, SKA3, RAB2B, DROSHA, APLP2, MIR3663, MTIF2, FRY, PSMA2, PPCS, DHX29,
STRN, RAET1L, DCAF15, KLHL35, USE1, SWT1, CFAP46, TRAPPC13, GPR176, SP110, MAST4, IGF2BP3, VPS37C, ZNG1C, PRXL2B, TMEM43, MMS19, CFAP65, MVK, RASAL1, TBC1D25, GORAB, LIMA1, CENPB, DDX54,
FAM24B-CUZD1, SIGMAR1, SPSB3, NAA60, OFD1, SIRT5, ITSN2, ATG10, ISOC1, SNAPC2, GSTM4, QRSL1, GSC, POP5, TSPYL5, EDEM3, PAXX, FCF1, PIK3AP1, GOLIM4, MRNIP, RDM1, LOC286002, SDK2, EXOC3,
TMED1, LOC91149, TECPR2, ATRIP, EIF3D, SHKBP1, ZNF114, CPNE2, PHF10, SLC39A13, GGT7, MIR3184, STARD5, LRP3, PRSS35, TBL1XR1, ZNF250, ZNF850, PANX1, ASB4, ZNF791, RIMS3, SMC2, KLHDC8B, CLBA1,
MIR3615, CASZ1, MOCS2, ALG2, COL12A1, RTKN2, ABHD14B, MCRS1, STX11, CWC25, NCKAP5, HDAC1, CFAP68, SNX16, RNASEH1-DT, MYCBP, NDUFA9, C12orf42, FAM218A, RARB, FBF1, PIK3CA, ZSCAN12, CEP131, TUBB2A,
IL32, TBC1D9, UBR4, PFKFB3, FBLN5, CXCL1, WDR55, PRPF6, FUZ, FBXO10, HKDC1, RAB27A, RRP15, EMSY, SFSWAP, TRERF1, PMPCA, LOC645431, RIPPLY2, CFAP69, ARAP2, MRPS2, UBL5, ZNF792, HOMER1,
NSUN2, MIR210, TOMM70, HSD11B2, SP140L, PPP2R3B, SLC30A3, C1S, SPEF2, SEMA6C, NFX1, CSF3, CCDC28A, EDC3, HOXB5, AP4E1, EIF2AK3, PRKRIP1, GRK3, PAPSS1, QTGAL, WDR86, MANEA, INPP5J, YJU2,
NGDN, LINC00466, DMXL1, NICOL1, KCND1, UBA6, PANX2, YIPF6, LRRC71, FAM91A1, ADAMTS15, PCNT, RNASEH1, UBAP2, ATG2A, YIPF1, CCNE1, TRIM38, PHF14, NUP88, VAMP4, RFTN1, EPC2, CAPRIN2, ATAD5,
VDR, TMEM138, PTRH1, CFAP53, BET1, CSTF1, IRF1, SLC25A53, DYNLT3, MPZL3, SERGEF, EXOSC7, HASPIN, TSPAN9, MARF1, BIN1, ABHD17B, ARFIP2, DYNC1I1, DNM3, CDK20, TCEANC, NOP9, PEX12, KLC1,
USP2, PSMC5, PAN2, ZNF566, PXDC1, SNRNP40, HOXA10, MCCC2, STARD8, FUCA1, DOP1B, CIMAP1C, FPGT, COX5A, MMUT, MIR4674, BRD10, DNAJB9, HMCES, TSPAN10, LRTOMT, EEF1D, TNFRSF10A, TINCR, MACROD1,
ANKRD39, GOLGA2, ZNF594, RNF130, PIF1, BMS1P4, FAM24B, PNMA2, ZNF45, PDPK1, CLYBL, FTSJ1, DYM, SMPD2, SPIRE2, GSTP1, CEP170B, NAPEPLD, RAB40C, CILK1, SPATA24, CUL9, BRAP, SEC24C, RNF207,
CHD8, NAGA, IFT70A, MIAT, HTR7P1, MFSD12, C3orf80, KCMF1, ATG14, MIR1184-3, THOC5, DNAAF9, USP15, NT5DC2, INTS13, ARHGAP10, PHOSPHO1, DEPP1, L2HGDH, LYSMD1, NIPAL1, RNLS, INTS12, SOWAHB, TP53INP2,
AHI1, RGS16, PPOX, RASSF2, UBAC2-AS1, USP48, NUDCD1, S100PBP, PRICKLE1, RFWD3, VASH2, ABHD1, RNF224, PWP1, NSMCE3, DEDD, LMLN, RPAP2, SLC25A12, ASTE1, PLOD3, EPHX2, RAET1K, SERINC5, NUP93,
TRAPPC8, PCYOX1, POLG2, VANGL2, SLC25A5-AS1, CENATAC, LOC100130987, NAPA, C12orf60, KIF14, TRPM7, FAXC, ZNF419, IDH3B, SS18L2, KLHL2, TMEM267, SPA17, E2F6, WDR83OS, FKBP15, NDUFAF3, RPS6KB1, RCOR3, ANKRD13A
